Transcription factor: ZNF524 (zinc finger protein 524)
Species: Homo sapiens
Database: ChEA3 tissue library, fibroblast
Content: genes co-expressed with the factor in samples of this tissue

Co-expressed genes (300):
SCAND1, JOSD2, MPG, CST3, TSPO, BAD, FAM174C, GPAA1, PRDX5, DPP7, MAF1, PGLS, TP53I13, ARF5, BBLN, STUB1, RNH1, EMP3, ARL6IP4, MCRIP1, IGFBP6, RABAC1, FASTK, MAP1LC3A, YIF1A,
SDHAF1, MYDGF, COPE, SHARPIN, NR1H2, MZT2B, SLC75A1, YIF1B, RTL8C, NAPRT, LMAN2, ARL2, GPX1, GUK1, NPDC1, CHMP6, METTL26, SSNA1, NICOL1, DNAJC4, TMUB1, SHISA5, TSSC4, CCDC85B, CAVIN3,
SELENOM, ARRDC1, ZNHIT2, AGPAT2, HSF1, GPX4, CCDC106, RHOC, SHISA4, AKR7A2, STX10, TWF2, ARPC1B, TBCB, ATP5F1D, CCDC124, DNPH1, EVA1B, UBTD1, NDUFB7, OVCA2, CORO1B, CLTB, GRN, PFN1,
FPGS, MIF, RRAGA, TSPAN4, SNAPC2, S100A6, TPRA1, TMEM115, TMEM256-PLSCR3, CLTA, RPS19BP1, FBXW5, MRPL41, ANTKMT, TMEM160, SIRT6, GAMT, TRADD, S100A10, SMIM29, NME3, RAB34, MRPS34, PLEKHF1, CYBA,
FCGRT, VPS28, CD99, KEAP1, NDUFS8, PIN1, SLC35B2, YIPF3, SIGIRR, TOM1, TSR3, NT5C, SLC39A3, MRPL12, CHMP1A, TAX1BP3, FXYD5, TNIP2, PMVK, TMED1, WDR18, FLYWCH2, EGLN2, SPNS1, JTB,
ISCU, S100A16, ELOVL1, CRAT, TMEM219, STARD3, PEPD, B4GALT7, MVB12A, CPTP, ZBTB45, RPS15, RRAS, MOB2, DCTN3, CLIC1, MRPL28, EFEMP2, TRAPPC1, MED16, DGCR6L, VKORC1, GPR108, NDUFB10, SLC25A39,
HSPB1, LMNA, MRPL23, TMED3, RPL18, NUBP2, S100A13, DOHH, ST6GALNAC4, CIAO2B, SLC25A1, ISOC2, BAIAP2, TMEM147, TMEM120A, RHOD, VAT1, HSPBP1, SDF4, HOMER3, URM1, CLPP, TMBIM1, AURKAIP1, FHL3,
PRSS23, EMC6, C1orf122, RNASEK, SLC33A2, DDAH2, CLIC3, ATP6AP1, GLMP, DDOST, LAMTOR1, OXLD1, DCXR, B4GAT1, MXRA8, DYRK1B, YDJC, TMEM150A, RNASET2, SLC39A13, SIGMAR1, APRT, PIGT, IDUA, SSH3,
CTSA, CDIPT, TBC1D17, R3HCC1, CAPN1, CHLSN, HAGHL, GPR137, COPS7A, TMEM205, SDF2L1, NDUFAF8, PUSL1, NDUFA13, CDC42EP5, SCAMP3, SLC67A1, GFUS, PPP4C, TGFBR3L, SLC10A3, PNMA1, PORCN, AC012314.1, AC012314.2,
AC012314.3, AC012314.4, AC012314.5, AC012314.6, TMSB10, PEF1, NOC4L, BORCS6, NAPA, NME2, PPP1R14A, ASL, MLF2, LGALS1, CAPG, ENDOG, MRPL4, PEX10, FBXL15, MCAT, MRGPRF, ELOF1, COMT, AP2S1, CD59,
ZNF358, IKBKG, ETHE1, MRPS26, ZFPL1, ZDHHC1, TNFRSF1A, SPATC1L, SPSB3, MLST8, GALNS, MMP17, RBM42, TM7SF2, SLC38A5, RFNG, HIGD2A, PSMB10, TRIR, INPP1, PPIB, CYC1, FAM3A, UQCRC1, NDUFA11,
GPS1, FNDC4, SNX17, OAZ1, ENTPD6, FAU, DOLK, LGALS3, METTL27, SPATA2L, GALK1, RBCK1, TMEM141, IL17RC, AGTRAP, TBC1D10A, UBALD1, NFKBIL1, EDF1, HSD3B7, SH3BGRL3, ECM1, GSTO1, PLCD1, MCOLN1
